protein localization to chromatin
Xenopus tropicalis, Gene Ontology annotations

Any process in which a protein is transported to, or maintained at, a part of a chromosome that is organized into chromatin.

Identifier: GO:0071168
Synonyms: protein localisation to chromatin
Parent terms: is a protein localization to chromosome
Child terms with annotated genes: protein localization to heterochromatin (2)
Aspect: biological process
Evidence codes: IEA electronic annotation; ISS sequence or structural similarity

Genes annotated directly (2):
- topbp1 (DNA topoisomerase II binding protein 1): acts upstream of or within, IEA
- plk1 (polo like kinase 1): acts upstream of or within, ISS

Further genes annotated to more specific terms (2):
pphln1, tasor
